Organism: Homo sapiens
Source: ChEA3 tissue library, colon
Content: genes co-expressed with the factor in samples of this tissue

Co-expressed genes (300):
FSD1, GAREM2, FAM234B, CHAF1B, MAPT, LMX1B, MAPK8IP2, MRPS23, DPF2, DBF4B, EXTL3, DDX19A, SYT3, PRR11, GINS3, TLCD3B, TLCD5, SRCIN1, GINS4, ACTR3B, WDR62, TYRO3, LETM2, GREB1, ITPRIPL1,
FAM171A2, RAB36, DNMT3B, CDH15, SRRM3, DMBX1, GTSE1, MGAT5B, ANKRD13B, DBN1, DFFA, KLC3, RTBDN, SLC29A4, ACP7, RND2, THOC5, DNAJC18, PAX2, AP1S3, RCN2, MORN4, FAM161A, BRSK1, APLP1,
ZNF584, TTL, KIF18B, SKA1, TUBGCP4, WDR54, TUBB4A, C1QL4, AUNIP, ERCC2, ARHGEF4, SIM2, RBM28, CFAP263, UFD1, ASIC4, LLGL1, HOXC9, ZNF496, PAK3, MAST1, KAT7, TMEM132A, CCNF, EXOSC2,
B3GAT1, HEATR6, ADGRB2, DRAXIN, MED12L, DISP3, MIR9-1HG, NPHP1, RPGRIP1L, IPO9, PPP1R1C, ARK2C, METTL16, CBX2, NPLOC4, UHRF1, SOX11, CECR2, DHX57, GSTO2, RAET1E, LHX5, WNT7B, SHCBP1, PNO1,
SLC4A8, ATP1A3, OSBPL6, SEMA4F, PNPLA5, TUBB, ATP8B3, ITGB3BP, FRMPD3, TRIML2, SRGAP3, EXOSC9, ESCO2, USP49, RNFT2, PARP2, PDZD7, ZNF695, ZNF114, ABI2, CACNA1B, RNASEH2A, LRRC37A9P, SRRD, HCN4,
SLC35D4, IQCF1, CGB7, KCNQ2, BSN, TFAP4, ZNF74, NUP93, CFAP57, B4GALNT1, CMSS1, LINGO1, RPS6KL1, DNMT1, KCNJ14, SLC1A2, RPAIN, TMEM145, LIMK1, ADSL, CADM4, ZNF778, FBXO44, AMZ2, EMC1,
CFAP418, PNMA2, MED17, ALDH7A1, CDIN1, ERBB4, SLC25A30, CCDC160, C16orf95, GEMIN2, ENTREP3, WDR12, ANKLE1, NKX6-1, ATCAY, CGB2, ZNF738, CA14, NLN, ARMC3, BCL7A, CBX1, NXPH4, ELMOD1, LYRM4,
SCN3B, MSI1, ESPL1, TMEM221, CLSPN, NEK2, NALF2, ZNF16, MEIS3, CEP89, NT5C3B, SPINDOC, SPC24, FBXO27, PIMREG, NAT14, MCM10, CSPG5, TUBG1, PAK5, CFAP157, NPM1P40, KRT10-AS1, CDT1, MAPK12,
DHX30, TCOF1, GVQW1, KIF5A, MPP2, SCD5, DIRAS1, ZNF48, TIPIN, GNL2, KIAA1549, SHOX2, IFT22, CSRP2, CCDC157, RILPL1, RABEPK, GRIA1, GTPBP3, PTPRS, AC007040.11, DMKN, DDX10, ZNF620, GPR173,
FCF1, ZSCAN2, DRC3, KCNJ11, GAD2, DCC, XRCC2, LINC02210, RGMA, FAM181B, UBE2O, TIMM50, RP11-762H8.2, POLR1G, GINS2, ZNF121, STKLD1, CCP110, CIMIP5, P3H1, MCM8, MCOLN3, SVOP, PLEKHD1, CCNYL2,
R3HDM1, TCTN2, ONECUT3, NOC2L, POLE, SCLY, ABCB9, EME1, CELSR2, SPRED3, IFT81, POLR3K, CEP78, BIRC5, CPT1C, UNC13A, NEU3, TMEM40, KLHL7, CHRNB4, DNTTIP2, TRIM6, MAD2L2, TMEM120B, KIF2C,
NME1, ONECUT1, IRX3, JAKMIP2, PRSS53, KCNC1, TONSL, EIF4E, CHD5, CCDC81, ELAVL1, CDR2L, TTC7B, WNT3, POMT2, SEPTIN3, RUVBL2, TRUB2, TFAP2A, SHQ1, METTL6, ZNHIT3, RHBG, RECQL4, SBK1

Transcription factor: DPF1 (double PHD fingers 1)
